Organism: Danio rerio
Source: Gene Ontology annotations
Aspect: molecular function
Evidence codes: IBA biological aspect of ancestor; IEA electronic annotation

Genes annotated directly (1):
- adsl (adenylosuccinate lyase): enables, IEA; IBA

GO term: N6-(1,2-dicarboxyethyl)AMP AMP-lyase (fumarate-forming) activity
Catalysis of the reaction: N6-(1,2-dicarboxyethyl)AMP = fumarate + AMP.
Identifier: GO:0004018
Parent terms: is a amidine-lyase activity
